Cerebral hypoplasia
Homo sapiens, Human Phenotype Ontology gene annotations

Underdevelopment of the cerebrum.

Identifier: HP:0006872
Synonyms: Small cerebrum; Underdeveloped cerebrum
Parent terms: is a Aplasia/Hypoplasia of the cerebrum
Child terms with annotated genes: Hypoplasia of the frontal lobes (45); Open operculum (6)

Genes with this phenotype in their diseases (13):
- ATP1A1 (ATPase Na+/K+ transporting subunit alpha 1): Primary hypomagnesemia-refractory seizures-intellectual disability syndrome (ORPHA:564178, frequent)
- BUB1B (BUB1 mitotic checkpoint serine/threonine kinase B): mosaic variegated aneuploidy syndrome 1 (OMIM:257300, 1/10)
- COASY (Coenzyme A synthase): pontocerebellar hypoplasia, type 12 (OMIM:618266)
- HHAT (hedgehog acyltransferase): Chondrodysplasia-difference of sex development syndrome (ORPHA:1422, frequent)
- HSD17B4 (hydroxysteroid 17-beta dehydrogenase 4): d-bifunctional protein deficiency (OMIM:261515, 5/11)
- INPP4A (inositol polyphosphate-4-phosphatase type I A): neurodevelopmental disorder with growth impairment, quadriparesis, and poor or absent speech (OMIM:621354, 2/7)
- KIF14 (kinesin family member 14): lethal fetal cerebrorenogenitourinary agenesis/hypoplasia syndrome (OMIM:616258, 2/2)
- MKS1 (MKS transition zone complex subunit 1): Meckel syndrome, type 1 (OMIM:249000)
- MYSM1 (Myb like, SWIRM and MPN domains 1): Congenital progressive bone marrow failure-B-cell immunodeficiency-skeletal dysplasia syndrome (ORPHA:508542, frequent)
- PHGDH (phosphoglycerate dehydrogenase): 3-phosphoglycerate dehydrogenase deficiency, infantile/juvenile form (ORPHA:79351, occasional)
- RNU4ATAC (RNA, U4atac small nuclear): microcephalic osteodysplastic primordial dwarfism type I (OMIM:210710, 1/10)
- RTTN (rotatin): Microcephalic cortical malformations-short stature due to RTTN deficiency (ORPHA:468631, occasional)
- WDR45B (WD repeat domain 45B): neurodevelopmental disorder with spastic quadriplegia and brain abnormalities with or without seizures (OMIM:617977)

Further genes annotated to more specific terms (48):
ANKLE2 ARHGEF9 ASPM BRAF C2CD3 CDK5RAP2 CDK6 CENPE CEP135 CEP152 CIT CNNM2 COPB2 CPAP CSPP1 DHCR7 DPM1 FDXR FH FIG4 FOXG1 GCDH KIAA0586 KNL1 KRAS
MAP2K1 MAP2K2 MBD5 MCM7 MCPH1 METTL5 MFSD2A NCAPD3 NUP37 PDCD6IP PHC1 PYCR2 SARS1 SASS6 SLC35C1 STIL TAF13 TM2D3 TRAPPC10 TRAPPC14 VAC14 WARS1 WDR62
